Organism: Homo sapiens
Source: ChEA3 tissue library, retina
Content: genes co-expressed with the factor in samples of this tissue

Co-expressed genes (300):
INHBB, LRCH1, ZNG1A, GPRIN3, KCNF1, C7orf33, RIOX2, SLC6A18, CCDC60, MMD2, RP11-327P2.7, TCF24, BEND4, PRICKLE2, RAB39A, RPL30P7, LHX3, ZDHHC22, EPHA8, DOCK8, PCDHA5, TMEM132B, ODR4, RP11-423F24.3, RSL24D1P1,
RIPPLY2, RASGEF1B, SAP18P2, RP11-367O10.1, PCDHA3, CDK8, CCNL2P1, RCBTB1, AC007256.5, CIMIP2C, PLPPR5, PTBP2, TIAM2, TTC8, PRDX3P4, GPR19, FARP2, PCDHA2, ETV3L, AC005229.5, SYK, CTD-2266L18.1, RP11-313C15.2, MCC, AC006042.8,
CRABP2, PLCL2, HAUS1P3, MTCO3P15, RXRG, DICER1, VWC2L, ZNG1B, RP11-39E3.5, CTD-2108O9.4, RP11-50D9.4, EGFLAM, ANKRD31, PCDHA1, FAAHP1, RP11-651K21.1, GADD45G, NDUFAF4P4, PCDHA8, DOCK8-AS1, LARP1B, EIF1P1, RP11-74E24.2, FMO10P, GS1-111G14.1,
AURKAP1, NAA25, DEUP1, NFXL1, PCDHA7, CCDC138, RP11-119H12.4, ZNF141, GPR62, FASTKD1, RP11-1036F1.1, NUP133, THUMPD2, RP11-508N12.3, AC055733.1, AC011290.5, SMCO3, ZNF138, GS1-304P7.2, ZNF602P, CLXN, SLC66A2P1, FRG1KP, SMC3, CCDC141,
MTCO1P15, LRRC70, C10orf105, RP11-556G22.1, RP11-541H12.1, MTX3, HINT1P2, RP1-62D2.4, TRMT11, CCDC88C, DUSP2, PSPC1, RP11-39E3.4, CTD-2651C21.3, RP11-577H5.1, CSNK2A3, RP11-819M15.1, ZSCAN12, PAPOLG, RP11-436M15.1, RP11-18B3.2, LIN28B, ASCL5, MCMDC2, MSH2,
H2BC27P, TEX15, QSOX2, TMX1, MRPS18AP1, CTAGE3P, EPHA10, RP11-262H14.5, DNAJC12, CBLIF, CTC-422A18.1, DPRXP2, WNT10A, ZNF721, ZNF670, H1-6, RP11-369K16.1, FOXG1, KCNK3, ENPP7P4, RSPO1, RP11-573M3.3, RADIL, RP11-87O11.1, ENAH,
ZNF678, KARS1P2, PHB1P4, ZSCAN16, RP11-467H10.1, CDKAL1, RP11-378J18.6, RAPGEF5, LCORL, MYCN, PPAT, DDX18P5, NVL, GS1-304P7.1, RASGEF1C, DDX1, C3orf80, CNN2P10, TBC1D23, AL162151.3, RP11-365D9.1, CREB3L4, FAM217A, SHLD2P2, VRK1,
FMO8P, PPP2R5E, MIOS, RP11-592H6.3, CTD-2560C21.1, RP11-567G24.1, RPL31P52, DDHD2, HADHAP1, FSCN1P1, CTC-422A18.2, RNF138P1, RP11-476C8.2, ZMYM2, COL16A1, EDDM3CP, ADH5P3, OR13A1, CTD-2007F2.1, AC005741.2, RP11-810D13.1, LONRF1, DOC2GP, RP11-493G17.4, XPO4,
DHFRP2, PLPPR4, AC090945.1, PHOSPHO2, RP11-500K19.2, FMO11P, ARMC8, LEMD1, DNAAF2, GUSBP3, H2BC3, ARHGEF33, SF3A3P2, NBAS, PTCD3, HES6, DPP10, TMEM177, DYNLT2, AL022397.1, CAMKV, RP3-425C14.6, NDUFAF7, TMEM244, RPL7P39,
TUBA5P, ZNF462, TADA1, DUTP1, KCNB2, CNTN1, RP11-631M21.7, ST8SIA1, RP11-390G14.1, ZNF669, INTS10, PCDHA11, RP3-366N23.4, CR392000.1, WDCP, ZNF879, IQCB1, RP11-568G11.4, SMC6, RP3-476K8.4, STAT4, CCT6A2P, BRD7P4, KRT18P7, RANBP2,
KRT18P63, RP4-668E10.3, RP11-293G6__B.8, SUMO2P19, SPRTN, MTND1P36, AKR7A2P1, RIMKLBP2, TATDN3, ARHGEF25, GDI2P2, U91328.2, MARK2P15, FAM163A, RP11-335G20.7, LMO1, RP11-735A19.2, ALDH7A1P2, KDM1B, RIIAD1, ZC3H11B, AL022345.11, RP11-52I18.1, UROC1, RP11-406H23.5,
MTATP6P15, KCNA3, STXBP5L, TYW1B, SLC22A23, RIMBP2, KRT18P6, SPATA46, SETP10, NPM2, OSTCP8, PTP4A2P2, RP11-613M10.8, CTD-2285G11.1, MTND5P40, TAS2R15P, PPIHP1, RPL7L1P2, RP11-746P2.3, WDR33, JMY, RP11-430C7.2, RP11-429P7.1, RP1-66H9.1, ZNG1C

Transcription factor: NEUROG1 (neurogenin 1)
